Organism: Caenorhabditis elegans
Source: Gene Ontology annotations
Aspect: molecular function
Evidence codes: IPI physical interaction

Genes annotated directly (1):
- ced-12 (Cell death abnormality protein 12): enables, IPI with ced-5 PMID:11703939

GO term: proline-rich region binding
Binding to a proline-rich region, i.e. a region that contains a high proportion of proline residues, in a protein.
Identifier: GO:0070064
Parent terms: is a protein binding
